Organism: Homo sapiens
Source: Enrichr library PheWeb 2019
Set type: genes mapped to variants associated with a trait
Resource: http://pheweb.sph.umich.edu/

Genes (10):
DNAJB5, RUFY1, LMO7DN, SYNE1, ACOXL, ARSH, ADARB2, ACAN, ACSL3, PHF24

Gene list: Edema
